# UBP6

Organism: Saccharomyces cerevisiae
Source: YeastEnrichr library GO Biological Process 2018
Set type: genes annotated to a Gene Ontology biological process

Genes (68):
- ADD37 (Add37p)
- APC1 (anaphase promoting complex subunit 1)
- APC11 (anaphase promoting complex subunit 11)
- APC2 (anaphase promoting complex subunit 2)
- APC4 (anaphase promoting complex subunit 4)
- ASI1 (putative ubiquitin-protein ligase ASI1)
- ASI2 (Asi2p)
- ASI3 (putative ubiquitin-protein ligase ASI3)
- BST1 (Bst1p)
- CDC34 (SCF E2 ubiquitin-protein ligase catalytic subunit CDC34)
- CDC4 (SCF ubiquitin ligase complex subunit CDC4)
- CDC53 (cullin CDC53)
- CUE1 (Cue1p)
- DAS1 (SCF ubiquitin ligase complex subunit DAS1)
- DFM1 (Dfm1p)
- DOA1 (Doa1p)
- FES1 (Hsp70 nucleotide exchange factor FES1)
- GID10 (Gid10p)
- GID7 (glucose-induced degradation complex subunit GID7)
- GID8 (glucose-induced degradation complex subunit GID8)
- HUL5 (ubiquitin-ubiquitin ligase HUL5)
- IPA1 (putative polyadenylation protein)
- MDM30 (SCF ubiquitin ligase complex subunit MDM30)
- MDY2 (Mdy2p)
- MFB1 (Mfb1p)
- MND2 (Mnd2p)
- MNL2 (putative mannosidase MNL2)
- MNS1 (mannosyl-oligosaccharide 1,2-alpha-mannosidase)
- NPL4 (nuclear protein localization protein 4)
- PFU1 (Pfu1p)
- PRE10 (proteasome core particle subunit alpha 7)
- PUP1 (proteasome core particle subunit beta 2)
- PUP2 (proteasome core particle subunit alpha 5)
- PUP3 (proteasome core particle subunit beta 3)
- RAD23 (Rad23p)
- RAD4 (Rad4p)
- RPN1 (proteasome regulatory particle base subunit RPN1)
- RPN10 (proteasome regulatory particle base subunit RPN10)
- RPN11 (proteasome regulatory particle lid subunit RPN11)
- RPN12 (proteasome regulatory particle lid subunit RPN12)
- RPN2 (proteasome regulatory particle base subunit RPN2)
- RPN5 (proteasome regulatory particle lid subunit RPN5)
- RPN7 (proteasome regulatory particle lid subunit RPN7)
- RPN8 (proteasome regulatory particle lid subunit RPN8)
- RQC1 (Rqc1p)
- RQC2 (Rqc2p)
- SAF1 (SCF ubiquitin ligase complex subunit SAF1)
- SAN1 (ubiquitin-protein ligase SAN1)
- SCJ1 (Scj1p)
- SEC13 (GTPase-activating protein SEC13)
- SEC61 (translocon subunit SEC61)
- SKP1 (SCF ubiquitin ligase subunit SKP1)
- SSA1 (Hsp70 family ATPase SSA1)
- SSA2 (Hsp70 family chaperone SSA2)
- UBC1 (E2 ubiquitin-conjugating protein UBC1)
- UBC11 (putative E2 ubiquitin-protein ligase UBC11)
- UBC4 (E2 ubiquitin-conjugating protein UBC4)
- UBC6 (E2 ubiquitin-conjugating protein UBC6)
- UBC7 (E2 ubiquitin-conjugating protein UBC7)
- UBC8 (E2 ubiquitin-conjugating protein UBC8)
- UBR1 (E3 ubiquitin-protein ligase UBR1)
- UBR2 (putative ubiquitin-protein ligase UBR2)
- VID24 (glucose-induced degradation complex subunit VID24)
- VID28 (glucose-induced degradation complex subunit VID28)
- VMS1 (Vms1p)
- YDJ1 (type I HSP40 co-chaperone YDJ1)
- YDR131C (uncharacterized protein)
- YOS9 (Yos9p)
